# transferase complex, transferring phosphorus-containing groups

Organism: Homo sapiens
Source: Harmonizome dataset GO Cellular Component Annotations 2023
Set type: cellular component
Association: gene-cellular component associations from curated gene annotations
Measurement: association by literature curation

Genes (10):
PRPS1, IGF1R, GNPTG, TERT, PRPS2, PRPSAP1, MAP3K5, PRPSAP2, NEK10, PRPS1L1

Link: http://amigo.geneontology.org/amigo/term/GO:0061695
